# mRNA 3'-end processing (GO:0031124)

Organism: Caenorhabditis elegans
Source: WormEnrichr library GO Biological Process 2018
Set type: genes annotated to a Gene Ontology biological process

Genes (21):
- C49H3.4 (Sm domain-containing protein)
- cdc-73 (Cell division cycle protein 73)
- cdl-1 (Histone RNA hairpin-binding protein)
- cids-1 (CID domain-containing protein 1)
- cids-2 (CID domain-containing protein)
- clpf-1 (Clp1 C-terminal domain-containing protein;Protein clpf-1)
- cpf-2 (RRM domain-containing protein)
- cpsf-1 (Cleavage/polyadenylation specificity factor A subunit C-terminal domain-containing protein;putative cleavage and polyadenylation specificity factor subunit 1)
- cpsf-2 (putative cleavage and polyadenylation specificity factor subunit 2)
- cpsf-3 (Cleavage and polyadenylation specificity factor subunit 3)
- cpsf-4 (Cleavage and polyadenylation specificity factor subunit 4)
- fipp-1 (Pre-mRNA polyadenylation factor Fip1 domain-containing protein)
- gld-4 (Poly(A) RNA polymerase gld-4)
- pap-1 (Poly(A) polymerase)
- pap-2 (Poly(A) polymerase)
- pap-3 (Poly(A) polymerase)
- pcf-11 (CID domain-containing protein;Polyadenylation and cleavage factor homolog 11)
- pfs-2 (pre-mRNA 3' end processing protein pfs-2)
- R06C1.4 (RRM domain-containing protein)
- rpb-4 (RNA polymerase Rpb4/RPC9 core domain-containing protein)
- ssup-72 (RNA polymerase II subunit A C-terminal domain phosphatase ssup-72)
